Organism: Caenorhabditis elegans
Source: TFLink, small- and large-scale evidence

Targets (4):
pck-2, col-52, cct-8, tasp-1

Transcription factor: mel-28 (Protein mel-28)
